Organism: Homo sapiens
Source: Enrichr library DSigDB
Set type: genes related to a drug: targets, kinase assay hits, perturbation signatures and literature links
Resource: http://tanlab.ucdenver.edu/DSigDB/DSigDBv1.0/

Genes (24):
- PLA2G7 (phospholipase A2 group VII)
- PPP1CA (protein phosphatase 1 catalytic subunit alpha)
- POLK (DNA polymerase kappa)
- GABRA2 (gamma-aminobutyric acid type A receptor subunit alpha2)
- RBBP8 (RB binding protein 8, endonuclease)
- GABRA5 (gamma-aminobutyric acid type A receptor subunit alpha5)
- POLI (DNA polymerase iota)
- XDH (xanthine dehydrogenase)
- GABRA1 (gamma-aminobutyric acid type A receptor subunit alpha1)
- MCL1 (MCL1 apoptosis regulator, BCL2 family member)
- HPGD (15-hydroxyprostaglandin dehydrogenase)
- GABRB2 (gamma-aminobutyric acid type A receptor subunit beta2)
- PAFAH1B3 (platelet activating factor acetylhydrolase 1b catalytic subunit 3)
- POLH (DNA polymerase eta)
- PAFAH2 (platelet activating factor acetylhydrolase 2)
- GABRA3 (gamma-aminobutyric acid type A receptor subunit alpha3)
- PLA2G1B (phospholipase A2 group IB)
- GABRG2 (gamma-aminobutyric acid type A receptor subunit gamma2)
- MAPT (microtubule associated protein tau)
- VCP (valosin containing protein)
- ATG4B (autophagy related 4B cysteine peptidase)
- FGF22 (fibroblast growth factor 22)
- FEN1 (flap structure-specific endonuclease 1)
- PAFAH1B2 (platelet activating factor acetylhydrolase 1b catalytic subunit 2)

Gene set: Amentoflavone TTD 00001953
